NADP binding
Mus musculus, Gene Ontology annotations

Binding to nicotinamide-adenine dinucleotide phosphate, a coenzyme involved in many redox and biosynthetic reactions; binding may be to either the oxidized form, NADP+, or the reduced form, NADPH.

Identifier: GO:0050661
Synonyms: nicotinamide adenine dinucleotide phosphate binding
Parent terms: is a adenyl nucleotide binding
Child terms with annotated genes: NADP+ binding (6); NADPH binding (21)
Aspect: molecular function
Evidence codes: IBA biological aspect of ancestor; IEA electronic annotation; ISO sequence orthology; ISS sequence or structural similarity

Genes annotated directly (10):
- Dhfr (dihydrofolate reductase): enables, IEA; IBA; ISO
- Dpyd (dihydropyrimidine dehydrogenase): enables, IBA; ISO
- Nnt (nicotinamide nucleotide transhydrogenase): enables, IBA; ISO
- Tm7sf2 (transmembrane 7 superfamily member 2): enables, ISS
- Dhcr7 (7-dehydrocholesterol reductase): enables, ISS
- Miox (myo-inositol oxygenase): enables, ISO
- Mthfr (methylenetetrahydrofolate reductase): enables, ISO
- Pgd (phosphogluconate dehydrogenase): enables, IEA; IBA; ISO
- Me1 (malic enzyme 1, NADP(+)-dependent, cytosolic): enables, ISO
- Cryz (crystallin, zeta): enables, ISO PMID:9154917

Genes annotated directly: enables, IEA; ISO (10):
Crym, Hsd17b1, Fmo3, Nos1, Cat, Ndor1, G6pd2, H6pd, G6pdx, Gsr

Genes annotated directly: enables, ISO; IEA (4):
- Grhpr (glyoxylate reductase/hydroxypyruvate reductase)
- Hsd11b1 (hydroxysteroid 11-beta dehydrogenase 1)
- Idh1 (isocitrate dehydrogenase 1 (NADP+), soluble)
- Por (cytochrome p450 oxidoreductase)

Genes annotated directly: enables, IEA (18):
- Fmo4 (flavin containing monooxygenase 4)
- Fmo9 (flavin containing monooxygenase 9)
- Glyr1 (glyoxylate reductase 1 homolog (Arabidopsis))
- Gapdh (glyceraldehyde-3-phosphate dehydrogenase)
- Aspdh (aspartate dehydrogenase domain containing)
- Hmgcr (3-hydroxy-3-methylglutaryl-Coenzyme A reductase)
- Nos2 (nitric oxide synthase 2, inducible)
- Fmo6 (flavin containing monooxygenase 6)
- Hibadh (3-hydroxyisobutyrate dehydrogenase)
- Fmo13 (flavin containing monooxygenase 13)
- Gapdhrt (glyceraldehyde-3-phosphate dehydrogenase, retrotransposed)
- Gapdhs (glyceraldehyde-3-phosphate dehydrogenase, spermatogenic)
- Fmo1 (flavin containing monooxygenase 1)
- Fmo5 (flavin containing monooxygenase 5)
- Fmo2 (flavin containing monooxygenase 2)
- Gapdhrt2 (glyceraldehyde-3-phosphate dehydrogenase, retrotransposed 2)
- Nos3 (nitric oxide synthase 3, endothelial cell)
- Gm4847 (predicted gene 4847)

Further genes annotated to more specific terms (17):
Mtrr, Duox1, Cybb, Akr1c21, Akr1b8, Me3, Kcnab1, Kdsr, Cbr3, Srd5a1, Decr1, Akr1b10, Gmds, Dus2, Qdpr, Cbr4, Lbr
